Acetobacterium woodii: curated Gene Ontology annotations
Source: UniProt-GOA
Evidence codes: IDA direct assay

transferase activity, transferring sulphur-containing groups (molecular function, GO:0016782)
- carA (Caffeate CoA-transferase): enables, IDA PMID:23315745
